Organism: Mus musculus
Source: Gene Ontology annotations
Aspect: molecular function
Evidence codes: EXP inferred from experiment; IBA biological aspect of ancestor; IDA direct assay; IEA electronic annotation; ISO sequence orthology; TAS traceable author statement

Genes annotated directly (3):
- Lfng: enables, EXP PMID:10935626; IDA PMID:16221665; IDA PMID:16385447; TAS; 3 more
- Mfng: enables, EXP PMID:10935626; IDA PMID:16221665; IEA; IBA; 1 more
- Rfng: enables, IDA PMID:16221665; IEA; IBA

GO term: O-fucosylpeptide 3-beta-N-acetylglucosaminyltransferase activity
Catalysis of the transfer of a beta-D-GlcNAc residue from UDP-D-GlcNAc to the fucose residue of a fucosylated protein acceptor.
Identifier: GO:0033829
Parent terms: is a acetylglucosaminyltransferase activity
